Transcription factor: RFX5 (regulatory factor X5)
Species: Homo sapiens
Database: ChEA3 tissue library, ovary
Content: genes co-expressed with the factor in samples of this tissue

Co-expressed genes (300):
ADAR, XPO5, NDUFS1, GTF3C2, EIF2S3, IARS2, EPRS1, ERFE, DLAT, CLPX, UBE2Q1, HLA-DRB1, HDGF, PIP5K1A, UBFD1, UQCRC2, LTAP1, XXBAC-BPG181B23.6, GPR108, PTGS1, PLEKHA8, RP11-416N13.1, DHX15, RBMXL1, VPS45,
AHCYP5, PDIA3, FANCE, RPL4, SLC39A1, GBA1, HDLBP, FAN1, HNRNPA1P14, DENND2D, OGT, ERMP1, TAP1, ZNF286A, ADAM21P1, ZNF415P1, SEPTIN2, RP11-211N8.3, GS1-44D20.1, ALDH18A1, HSPA9, RPS20P24, DARS2, HLTF, ANKRD13C,
EEF1A1P22, LRPPRC, LARS1, SFXN4, TRNT1, ENSA, NANOGNBP3, STT3B, ACO2, HLA-DOA, MTX3, RPS27AP2, CHD4, ACADM, AC004893.10, DPH3P2, DAP3, ZDHHC23, OR52X1P, MYCT1, AC008746.5, ATP5F1B, PRAMEF26, CTD-3035D6.1, TSPAN33,
ZNF807P, CHEK1, RP11-488L18.6, EEF1A1P15, AC234582.2, RPS8P3, NPM1P26, NPAT, COPA, ACBD4, FDPS, MTCO3P22, KDM4A, RPRD2, RHOQ, DOCK11P1, EIF3L, HLA-DMB, HLA-DRA, SF3B1, RAVER2, HSD17B4, SMIM10L1, WDR48, DDX31,
ST13, ZWILCH, ZFP62, ZNF816-ZNF321P, NUP205, CHD1L, AZI2, PPOX, MIOX, PAIP1P1, PARP14, TBK1, NPIPA5, PGAM4, CSDE1, GLRA3, SCAMP1, SLC26A2, RNF8, GLO1, SNX18P3, RHBDD1, PI4KB, NR2C2, KRT18P31,
KRT2, ZC3H11A, SEC14L5, RP11-204M4.2, RP5-827C21.1, RP4-575N6.2, FBXO34, SPRY1, PPP2R5D, CERS2, BTRC, RPL13P4, IARS1, TTC29, HACD3, SIKE1, CNOT1, RBBP4, SPG21, RBM11, FTH1P23, PREPL, FOXN2, DHX9P1, SETP4,
XRCC5, GAPDHP40, HNRNPR, PDS5A, TASOR2, GDF9, TUBB7P, ITGB8, MSH2, ZNF267, SENP3, RPL23AP36, PRDX6, TIRAP, PABPC1L2B, CGGBP1, PEBP1P1, NPIPA8, CTD-2014B16.2, HHEX, SCRN1, RP11-293A21.2, PLBD1, ADGRL2, CYP7B1,
SLC39A10, KIAA1191, ADSS2, TRUB1, DDX17, WDR75, ZNF248, PPA1, IFIT5, PFKM, BBS1, DEMA1, CIAO2AP2, ACBD3, SEPHS1, GAPDHP46, RP11-506B6.7, FEM1AP4, ITGAV, AC234582.1, EIF4B, ERLEC1, BTBD1, NT5C2, IFNGR2,
IDE, ATF6, RABGAP1L, FAM20B, PAPSS1, CANX, DNAJC12, EIF2AK2, SLC35G4, HLA-DMA, HS6ST1, RALGAPA1P1, SRPK1, FANCL, PTAR1, MPZL1, ZNF326, SUCLG2, CTD-2540L5.9, MICU2, PARP1, STAT1, RP11-403I13.10, HLA-B, ATP6V1A,
PRKD3, METTL5, CUL2, OR2C3, RP11-274J7.3, YY1AP1, SNAPC3, GALNT11, GAB3, BRINP3, XPOT, RP11-388M20.7, GNPAT, LIPA, HMX1, TRMT61B, SDF2, AC006026.9, BIVM, ERGIC1, GTPBP2, FKBP14, TP53BP1, GIN1, MRPL19,
DHX9, ILF2, BLOC1S5, CSNK2A1, FBXW11, PDCD6IP, WARS2, RP11-767N6.2, IMMT, HYOU1, C6orf118, POLR3A, MAST1, SPDYE9, ARMCX2, FBXO9, MCM3, ZMYND11, CEP57, KCNQ5, ZMYM4, TMLHE, DDB1, HIBADH, RPS3AP2,
RBAK, KIAA0319L, CXADRP3, KLHDC10, PRKCI, AHCYL1, RP11-255H23.2, STT3A, DKKL1, DDX60, CCNG1, MTCH1, HSD17B14, NDRG3, DCAF6, EBI3, RP11-111K18.1, MRPL45, CTB-147C22.3, YIPF3, ECHDC3, RP11-390M11.1, ZMPSTE24, ZNF664, PECR
